Organism: Xenopus tropicalis
Source: Gene Ontology annotations
Aspect: cellular component
Further genes annotated only to more specific terms: 379
Evidence codes: IBA biological aspect of ancestor; IEA electronic annotation; ISS sequence or structural similarity

Genes annotated directly (6):
- rnf144b (ring finger 144B): located in, IEA | is active in, IBA
- nat8l (N-acetyltransferase 8 like): located in, IEA | is active in, IBA
- micu1: located in, ISS
- slc39a9 (solute carrier family 39 member 9): located in, ISS
- aifm2 (AIF family member 2): located in, IEA | is active in, IBA
- c4h19orf12 (chromosome 4 C19orf12 homolog): located in, ISS; IEA

Genes annotated directly: located in, IEA (89):
hsd3b1, kif28, abcb10, slc25a1, bnip3l, tmx1, ccdc90b, slc25a15.2, cox10, ppox, higd1b, higd2a, ngrn, zdhhc8, atp5mc2, rab11fip5, coq10a, pet100, sfxn4, slc25a45, pln, cox16, slc25a20, kmo, exd2,
acsl6, becn1, timm21, sfxn5, hkdc1l, clu, atg9a, mt-nd3, slc9b2, sfxn2, mt-nd4, acad11, tmx2, abhd6, slc25a20l, slc25a19, coq10b, slmap, abcb8, prkca, htra2, rnf144a, higd1a, mt-atp8, dlc1,
abcg2, sfxn3, atp5mc3, ubiad1, flvcr2, coa3, mt-nd4l, slc25a48, tspo, slc30a9, ndufab1, atp5mg, LOC100495907, atpsckmt, gpam, tmem126a, apool, mcur1, atp5mk, bnip3, cox11, hk1, mt-nd6, gper1, pemt,
cyp11b1, apoo, coq8a, sfxn1, MGC108450, canx, higd1c, yme1l1, uqcrfs1, bcl2l2, stard13, cox14, LOC116409676, card19

Genes annotated directly: is active in, IBA (13):
- tafazzin (tafazzin, phospholipid-lysophospholipid transacylase)
- opa1 (optic atrophy 1 (autosomal dominant))
- cox7a2 (cytochrome c oxidase subunit 7A2)
- tmem14a (transmembrane protein 14A)
- slc25a37
- sdhb (succinate dehydrogenase complex subunit B, iron sulfur (Ip))
- plekhn1 (pleckstrin homology domain containing N1)
- XB5730115 (uncharacterized XB5730115)
- mt-co2
- slc25a28 (solute carrier family 25 member 28)
- cox7a1 (cytochrome c oxidase subunit 7A1)
- tmem14c (transmembrane protein 14C)
- cox7a2l (cytochrome c oxidase subunit VIIa polypeptide 2 like)

GO term: mitochondrial membrane
Either of the lipid bilayers that surround the mitochondrion and form the mitochondrial envelope.
Identifier: GO:0031966
Parent terms: is a organelle membrane; part of mitochondrial envelope
Child terms with annotated genes: mitochondrial outer membrane (106); mitochondrial inner membrane (319)
